# nuclear polyadenylation-dependent antisense transcript catabolic process

Organism: Dictyostelium discoideum
Source: Gene Ontology annotations
Aspect: biological process
Evidence codes: IBA biological aspect of ancestor

The chemical reactions and pathways occurring in the nucleus and resulting in the breakdown of an antisense transcript, initiated by the enzymatic addition of a sequence of adenylyl residues (polyadenylation) at the 3' end the target antisense transcript.

Genes annotated directly (1):
- exosc10 (3'-5' exonuclease): involved in, IBA

Identifier: GO:0071040
Parent terms: is a antisense RNA transcript catabolic process
